Organism: Homo sapiens
Source: miEAA, HMDD precursor

microRNAs (50):
- hsa-let-7b
- hsa-let-7f-1
- hsa-let-7f-2
- hsa-mir-1-1
- hsa-mir-1-2
- hsa-mir-107
- hsa-mir-122
- hsa-mir-124-1
- hsa-mir-124-2
- hsa-mir-124-3
- hsa-mir-1255a
- hsa-mir-126
- hsa-mir-132
- hsa-mir-133a-1
- hsa-mir-133a-2
- hsa-mir-145
- hsa-mir-146a
- hsa-mir-146b
- hsa-mir-150
- hsa-mir-155
- hsa-mir-17
- hsa-mir-181a-1
- hsa-mir-181a-2
- hsa-mir-185
- hsa-mir-18a
- hsa-mir-19a
- hsa-mir-19b-1
- hsa-mir-20a
- hsa-mir-21
- hsa-mir-210
- hsa-mir-22
- hsa-mir-221
- hsa-mir-26b
- hsa-mir-27b
- hsa-mir-298
- hsa-mir-30a
- hsa-mir-30b
- hsa-mir-30e
- hsa-mir-34a
- hsa-mir-362
- hsa-mir-371a
- hsa-mir-374b
- hsa-mir-410
- hsa-mir-449b
- hsa-mir-497
- hsa-mir-520g
- hsa-mir-524
- hsa-mir-581
- hsa-mir-583
- hsa-mir-92a-1

microRNA set: Stroke
